Organism: Gallus gallus
Source: miRDB v6.0
Method: targets predicted by MirTarget, scored from 50 to 100; a score above 80 is most likely real

Predicted targets, score 80 to 90 (1):
TMEM43

Transcript models since retired from RefSeq, score 80 or more (5):
XM_015277644, XM_015277645, XM_015277643, XM_015277647, XM_015277642

microRNA: gga-miR-1765
